TYK2 (tyrosine kinase 2)
Homo sapiens, KEA3, HIPPIE library

Content: binding partners from HIPPIE

Interacting proteins (120):
ALYREF BAG2 CBL CBLB CBLC CCT2 CCT3 CCT4 CCT5 CCT6A CCT7 CCT8 CD79A CDH8 CNTFR COPS5 CRKL CSF2RB CSF3R DDX5 DNAAF8 DNM2 EFNB2 EIF2AK2 ELP2
FHL3 FOS FYN GHR GMNN GPR156 HAVCR2 HNRNPK HNRNPL HSP90AA1 HSP90AB1 HSPB1 IFNAR1 IFNAR2 IFT43 IL10RB IL12RB1 IL13RA1 IL20RA IL22RA1 IL2RB IL2RG IL3RA IL4R IL5RA
IL6ST IL7R IL9R IRS1 IRS2 JAK1 JAK2 JAK3 JAKMIP1 KHDRBS2 KLF10 LGALS3BP LIFR LNX1 LPAR6 LRP8 LRRC46 LYN MAS1 MIER2 MOV10 NLGN3 NXF1 OSMR PDGFRB
PIH1D1 PIK3CA PIK3CB PIK3CD PIK3R1 PLAUR PRKCA PRLR PRMT5 PTAFR PTCH1 PTPN1 PTPN11 PTPN6 RAN RIPK4 RNF13 RUVBL2 SHMT2 SIAH2 SIVA1 SLC2A1 SLC9D1 SOCS1 SOCS2
SOCS5 SOCS7 STAM2 STAT1 STAT2 TCP1 TGFBR2 TK1 TNFRSF13B TNFRSF19 TRAF4 TRIM28 TUBA4A TYK2 UBE2F UBE2L6 VAV1 WDR20 XRCC5 ZNF333
